# mesangial proliferative glomerulonephritis

Organism: Xenopus tropicalis
Source: Alliance of Genome Resources disease annotations
Evidence codes: IEA electronic annotation

Inflammation of the renal glomeruli characterized histologically by proliferation of MESANGIAL CELLS and increase in the MESANGIAL EXTRACELLULAR MATRIX.

Associated genes (10):
- ptgs1 (prostaglandin-endoperoxide synthase 1): implicated via orthology, IEA based on Ptgs1 (Rno)
- vwf (von Willebrand factor): marker via orthology, IEA based on Vwf (Rno)
- pdgfd (platelet derived growth factor D): marker via orthology, IEA based on Pdgfd (Rno)
- gadd45g (growth arrest and DNA damage inducible gamma): marker via orthology, IEA based on Gadd45g (Rno)
- rapgef1 (Rap guanine nucleotide exchange factor 1): marker via orthology, IEA based on Rapgef1 (Rno)
- ptger2 (prostaglandin E receptor 2): implicated via orthology, IEA based on Ptger2 (Rno)
- fbn1 (fibrillin 1): marker via orthology, IEA based on Fbn1 (Rno)
- itga8 (integrin subunit alpha 8): marker via orthology, IEA based on Itga8 (Rno)
- fgfr1 (fibroblast growth factor receptor 1): marker via orthology, IEA based on Fgfr1 (Rno)
- nr4a1 (nuclear receptor subfamily 4 group A member 1): marker via orthology, IEA based on Nr4a1 (Rno)

Further genes annotated to more specific terms (38):
c3, ccn2, ccr6, cdk2, cdkn1b, cfb, cfh, cfhr4, cfhr5, cxcr2, dgke, edn1, ep300, f5, fn1, il1b, LOC100489487, LOC100491968, LOC100492134, LOC100492966, LOC100493140, LOC100493300, LOC100497496, LOC100497762, LOC100497914,
LOC100497957, LOC101732506, LOC101734099, LOC105946938, LOC108646250, myoc, pfn1, prf1, prf1.2, sox18, sparc, svep1l, tgfbr2

Identifier: DOID:4783
Synonyms: mesangioproliferative glomerulonephritis
Parent terms: is a glomerulonephritis
Child terms with annotated genes: Chronic Mesangial Proliferative Glomerulonephritis (38)
